Organism: Mus musculus
Source: Alliance of Genome Resources disease annotations
Evidence codes: IEA electronic annotation; TAS traceable author statement

Associated genes (1):
- Ddc (dopa decarboxylase): implicated, TAS (Ddc<tm1.1Nwlh>) PMID:23275025 | implicated via orthology, IEA based on DDC (Hsa)

Disease: aromatic L-amino acid decarboxylase deficiency
An inherited metabolic disorder that is characterized by reduced production of serotonin and dopamine resulting in hypotonia, hypokinesia, ptosis oculogyric crises, and signs of autonomic dysfunction, and has material basis in autosomal recessive inheritance of homozygous or compound heterozygous mutation in the dopa decarboxylase gene (DDC) on chromosome 7p12.
Identifier: DOID:0090123
Synonyms: AADCD; AADC deficiency; aromatic amino acid decarboxylase deficiency; DDC deficiency; deficiency of aromatic-L-amino-acid decarboxylase; DOPA decarboxylase deficiency
Parent terms: is a amino acid metabolic disorder
